YBX3 (Y-box binding protein 3)
Homo sapiens, ChEA3 tissue library, brain

Content: genes co-expressed with the factor in samples of this tissue

Co-expressed genes (300):
RPS8, RPS17, RPL12, RPL10A, RPL11, BTF3, RPS16, RPL35, RPL27, RPS13, RPL36, PABPC1, RPS2, RPS23, RPL14, RPS20, RPL13, RPL28, RPS21, RPL17, RPL19, CTB-63M22.1, ZNF90, RPL30, RPL35A,
RPLP2, PTBP1, NME2, RPL24, RANBP1, TKT, RPS6, RPL22, RPL7A, NACA, RPS12, ANP32B, RPSA, SNRPF, RPS25, EIF4A1, RPL23, FBL, EEF1B2, RPL32, RP11-36C20.1, RPL38, RP11-621K7.1, RPL6, YBX1,
RPS18, TYMS, FAU, RPS10, RP11-864N7.2, LRRC75A, RPL18, RP11-452G18.2, AC018738.2, AC016739.2, RPL12P38, RPL23A, AC006386.1, AC012005.1, TMA7, RPL37A, HMGN1, HMGA1, RPS19, RPS15, RPS26, NOP53, RPS7, RPS5, RPL37,
FAM110A, RPLP0P2, UBA52, RPL17-C18orf32, RPL13A, SNRPA, LOC102724594, MDK, SERBP1, NUCLEOLIN, RPL18A, GATC, LSM4, RACK1, AC010970.2, SNRPD1, HINT1, HNRNPM, PSMA7, PRELID1, RCN1, RP11-314A20.1, SNRPB, RPL31, AC090498.1,
RBM3, RPL27A, RPL36A, RPLP0, RPS28P7, NACA4P, IGF2BP1, RPS28, SRSF9, HNRNPD, UBE2I, EIF3F, C1QBP, HNRNPAB, NTF6A, RP11-360O19.1, COX5A, RPS4X, RPS12P5, EIF5AL1, ZBED1P1, PHB2, SNRPFP4, NTF6G, SULT1D1P,
NTF6B, RPL41, CTD-2287O16.3, FKBP1AP3, IGKV1OR2-108, RAN, RP11-28B23.1, TRBV8-2, ZFP36L1, RPL26, CTB-60B18.17, RP11-197B12.1, POLR2L, RP11-470B22.1, RP11-1137G4.5, AC138517.5, CHCHD2P3, RP11-305F5.2, PSMA6P3, TRGV6, OR5H5P, RPL36AL, RPL8, PCBP2, RPS3,
PIGL, RPL4, PRICKLE4, NDUFS6, RPL35AP4, RP1-172I22.1, RP11-226F19.1, NAMPTP3, AC092566.1, RP11-61D1.2, SERF2, AC098817.5, RPLP1, OPN1MW, TUBB4BP1, RP4-785J1.1, OR7E99P, ID3, RP11-382A18.3, RP11-168P6.2, RP11-111E14.2, RP11-489M13.2, MRPS36P5, GTF2IP22, KRTAP1-4,
KRTAP4-2, LCN1P2, CTC-369M3.1, AC024361.1, RP11-586D5.3, KRT18P45, CTD-2579N5.4, SLC25A1P2, RARRES2P8, GPM6BP1, GPM6BP2, RP11-265D20.1, UNC93B8, ZNF970P, RP11-357E16.1, AC005008.3, RP3-476K8.4, RP11-989E6.1, RPS29, RP11-369K17.2, DUXAP2, KRTAP4-6, GS1-345D13.1, RP11-1033H12.3, SYF2P1,
RP13-77O11.11, PIEZO1P1, BUB1P1, TBC1D3P7, RP11-554D15.2, RP11-397K18.1, RP5-1014O16.10, TRGVA, RP11-638D14.1, RPEP6, RP11-345I18.1, AC097499.2, RP11-421N10.1, KRTAP9-4, MOB1AP1, UGT1A5, DEFB103A, RP11-762N20.1, AC005034.2, IGHV7-34-1, KRTAP2-4, LL22NC03-30E12.13, RP11-450H5.4, CYP2C60P, RP11-114H7.3,
COTL1P2, OR1M4P, PPP1R1AP2, RP11-706C16.13, MRPS36P2, RP11-431K24.2, RP11-726G23.10, IGKV6D-41, AC126407.1, RARRES2P5, RP11-290L1.7, DEFB114, CTC-360J11.6, RP1-52J10.9, RP11-247C2.1, RP11-645C24.6, MTND4LP11, KB-1410C5.4, RP11-57A19.6, PTMAP6, RP11-294L11.1, IGHV3-37, RP11-5P18.3, RP11-138A23.1, RP11-536C10.21,
MTCO2P24, RP11-278I4.1, RP4-630C24.1, RP11-568A7.1, RP11-555K2.1, RP4-663N10.3, CU104787.1, HMGN1P5, RP11-433B3.1, RP11-344N17.15, RP11-397D21.1, RP11-571I18.2, CDRT15P5, CTA-85E5.7, KRTAP10-13P, RP11-42I10.3, CTD-2248H3.1, RP11-1112G13.3, SLC25A47P1, RP11-26H16.4, CTB-83J4.3, OR7E130P, MGAT2P1, UGT1A2P, AC068831.12,
CTD-3051L14.14, AB019438.66, GS1-541M1.2, RP11-1042B17.4, OR2AF1P, RP11-344N17.6, RP11-428G5.6, TOMM22P3, AC009237.13, RP11-413E6.2, ATP6V0E1P4, CTD-2331H12.9, AP000350.7, CT47A10, CT47A2, CT47A3, CT47A4, CT47A5, CT47A8, CT47A9, KSR1P1, IGHVIII-47-1, RP11-344N17.2, RP11-864G5.8, RP11-529O20.2
